# snRNA binding

Organism: Rattus norvegicus
Source: Gene Ontology annotations
Aspect: molecular function
Further genes annotated only to more specific terms: 709
Evidence codes: IBA biological aspect of ancestor; IEA electronic annotation; ISO sequence orthology; ISS sequence or structural similarity

Binding to a small nuclear RNA (snRNA).

Genes annotated directly (7):
- Gemin5 (gem (nuclear organelle) associated protein 5): enables, IEA; ISO
- Hexim1 (HEXIM P-TEFb complex subunit 1): enables, IEA; ISS; ISO
- Hexim2 (HEXIM P-TEFb complex subunit 2): enables, IEA; ISO
- Mepce (methylphosphate capping enzyme): enables, IBA
- Ncbp2 (nuclear cap binding protein subunit 2): enables, ISS; ISO
- Snrnp35 (small nuclear ribonucleoprotein U11/U12 subunit 35): enables, IBA
- Toe1 (target of EGR1, exonuclease): enables, IBA; IEA; ISO

Genes annotated directly: enables, ISO (4):
Ccnt1, Cdk9, Hnrnpu, Rbm7

Identifier: GO:0017069
Synonyms: small nuclear RNA binding
Parent terms: is a RNA binding
Child terms with annotated genes: U6 snRNA binding (42); U1 snRNA binding (6); U2 snRNA binding (4); U4 snRNA binding (635); U4atac snRNA binding (20); U5 snRNA binding (3); U6atac snRNA binding (2); U12 snRNA binding (2); U7 snRNA binding (3); 7SK snRNA binding (9)
